Compound: Homovanillic acid
Species: Homo sapiens
Database: DSigDB
Evidence: text mining of abstracts

Genes named with it (8):
- BBS9 (Bardet-Biedl syndrome 9): PMID 24630022, 20554289, 23196426, 22511488, 21598515, 24401416
- BDNF-AS (BDNF antisense RNA): PMID 20434315, 20218790, 22213405, 19825907, 24971450, 23662416
- COMT (catechol-O-methyltransferase): PMID 22815336, 20617305, 23613951, 20206656, 22863920, 20407462
- CSF2 (colony stimulating factor 2): PMID 20069438, 21745599, 21784416, 24122060, 23670875, 20818608
- GCH1 (GTP cyclohydrolase 1): PMID 20371137, 22366325, 20431930, 22724011, 20430833, 21333719
- MAOB (monoamine oxidase B): PMID 20477912, 23665497, 20206656, 22414866, 20407462, 23184185
- PRL (prolactin): PMID 20530591, 21778911, 22068739, 21940685, 21404115, 24316704
- SLC6A3 (solute carrier family 6 member 3): PMID 20002007, 24863964, 24565640, 20600314, 19760475, 21984200
